resistance to chemicals: decreased (caesium(1+))
Saccharomyces cerevisiae S288C, Saccharomyces Genome Database phenotype annotations

Parent terms: is a resistance to chemicals: decreased

Genes whose perturbation gives this phenotype (1):
- HOL1 (Hol1p): gain of function, classical genetics PMID:2405251
